# GNG2

Organism: Homo sapiens
Source: miEAA, NPInter mature

microRNAs (36):
hsa-miR-1-3p, hsa-miR-103b, hsa-miR-1258, hsa-miR-1265, hsa-miR-1287-5p, hsa-miR-153-3p, hsa-miR-221-3p, hsa-miR-29a-3p, hsa-miR-29b-2-5p, hsa-miR-29c-3p, hsa-miR-302b-3p, hsa-miR-302d-3p, hsa-miR-31-3p, hsa-miR-3144-3p, hsa-miR-3187-3p, hsa-miR-34b-3p, hsa-miR-373-3p, hsa-miR-377-3p, hsa-miR-379-3p, hsa-miR-4290, hsa-miR-4327, hsa-miR-449c-3p, hsa-miR-450b-3p, hsa-miR-466, hsa-miR-509-3-5p,
hsa-miR-512-3p, hsa-miR-513a-3p, hsa-miR-516a-3p, hsa-miR-516b-3p, hsa-miR-589-3p, hsa-miR-590-3p, hsa-miR-616-3p, hsa-miR-6835-3p, hsa-miR-767-3p, hsa-miR-888-3p, hsa-miR-96-3p
